polyphagia
Mus musculus (genes given as human orthologs), Harmonizome dataset MPO Gene-Phenotype Associations

A neurological anomaly with gross overeating associated with an abnormally strong desire or need to eat. (Human Phenotype Ontology, HP_0002591)

Link: http://www.informatics.jax.org/searches/Phat.cgi?id=MP:0001433
Set type: phenotype
Association: gene-phenotype associations from phenotyping studies of knockout mice
Measurement: association by various assays depending on phenotype

Genes (53):
- ACACB (acetyl-CoA carboxylase beta)
- ADRB3 (adrenoceptor beta 3)
- ANKRD26 (ankyrin repeat domain 26)
- BBIP1 (BBSome interacting protein 1)
- BBS2 (Bardet-Biedl syndrome 2)
- BBS4 (Bardet-Biedl syndrome 4)
- BDNF (brain derived neurotrophic factor)
- BRS3 (bombesin receptor subtype 3)
- BSCL2 (BSCL2 lipid droplet biogenesis associated, seipin)
- C3 (complement C3)
- CBL (Cbl proto-oncogene)
- CEACAM1 (CEA cell adhesion molecule 1)
- CEP19 (centrosomal protein 19)
- CLPS (colipase)
- CLTRN (collectrin, amino acid transport regulator)
- CPE (carboxypeptidase E)
- CRTC1 (CREB regulated transcription coactivator 1)
- EPM2A (EPM2A glucan phosphatase, laforin)
- FTO (FTO alpha-ketoglutarate dependent dioxygenase)
- GUCY2C (guanylate cyclase 2C)
- HNF1A (HNF1 homeobox A)
- HRH3 (histamine receptor H3)
- HTR2C (5-hydroxytryptamine receptor 2C)
- IL18 (interleukin 18)
- INS (insulin)
- IRS2 (insulin receptor substrate 2)
- LCLAT1 (lysocardiolipin acyltransferase 1)
- LEP (leptin)
- LEPR (leptin receptor)
- MARK4 (microtubule affinity regulating kinase 4)
- MC4R (melanocortin 4 receptor)
- MCHR1 (melanin concentrating hormone receptor 1)
- MRAP2 (melanocortin 2 receptor accessory protein 2)
- NHLH2 (nescient helix-loop-helix 2)
- NMU (neuromedin U)
- NPBWR1 (neuropeptides B and W receptor 1)
- NPY2R (neuropeptide Y receptor Y2)
- NPY5R (neuropeptide Y receptor Y5)
- NTSR1 (neurotensin receptor 1)
- PANK1 (pantothenate kinase 1)
- PCSK1 (proprotein convertase subtilisin/kexin type 1)
- PIK3CA (phosphatidylinositol-4,5-bisphosphate 3-kinase catalytic subunit alpha)
- POMC (proopiomelanocortin)
- PRKAR2B (protein kinase cAMP-dependent type II regulatory subunit beta)
- PYY (peptide YY)
- RAI1 (retinoic acid induced 1)
- SCD (stearoyl-CoA desaturase)
- SCG5 (secretogranin V)
- SDC3 (syndecan 3)
- SIM1 (SIM bHLH transcription factor 1)
- SIRT1 (sirtuin 1)
- TCF7L2 (transcription factor 7 like 2)
- TLR5 (toll like receptor 5)
